Mesenchymal stem cell, Periosteum
Homo sapiens, CellMarker 2.0

Cell Ontology: CL:0000134
Papers: Effect of doping in carbon nanotubes on the viability of biomimetic chitosan-carbon nanotubes-hydroxyapatite scaffolds. Journal of biomedical materials research. Part A 2013 (PMID 23894015)
Tissue: Periosteum
Condition: normal

Marker genes (3):
- ALCAM (activated leukocyte cell adhesion molecule): reported as CD166; experiment (PMID 23894015)
- NT5E (5'-nucleotidase ecto): reported as CD73; experiment (PMID 23894015)
- THY1 (Thy-1 cell surface antigen): reported as CD90; experiment (PMID 23894015)
